# Fetal Distress

Organism: Homo sapiens
Source: Rat Genome Database disease ontology annotations
Evidence codes: EXP inferred from experiment; IAGP association of genotype and phenotype; ISO sequence orthology

A nonreassuring fetal status (NRFS) indicating that the FETUS is compromised (American College of Obstetricians and Gynecologists 1988). It can be identified by sub-optimal values in FETAL HEART RATE; oxygenation of FETAL BLOOD; and other parameters.

Genes annotated directly (10):
- NIPBL (NIPBL cohesin loading factor): IAGP from ClinVar PMID:15318302
- EHMT1 (euchromatic histone lysine methyltransferase 1): IAGP from ClinVar PMID:28492532
- ALG8 (ALG8 alpha-1,3-glucosyltransferase): IAGP from ClinVar PMID:23806237
- IRAK1 (interleukin 1 receptor associated kinase 1): IAGP from ClinVar PMID:25741868
- EPO (erythropoietin): ISO PMID:22099204
- OXT (oxytocin/neurophysin I prepropeptide): EXP from CTD PMID:2862618
- CLCN1 (chloride voltage-gated channel 1): IAGP from ClinVar PMID:10430417
- EPOR (erythropoietin receptor): ISO PMID:22099204
- KDM5B (lysine demethylase 5B): IAGP from ClinVar
- MTHFR (methylenetetrahydrofolate reductase): IAGP from ClinVar PMID:25741868

Identifier: DOID:9000892
Synonyms: Nonreassuring Fetal Status
Parent terms: is a Signs and Symptoms
